Organism: Nakaseomyces glabratus CBS 138
Source: Gene Ontology annotations
Aspect: biological process
Evidence codes: IEA electronic annotation

Genes annotated directly (1):
- CAGL0I10923g: acts upstream of or within, IEA

GO term: lipoate biosynthetic process
The chemical reactions and pathways resulting in the formation of lipoate, 1,2-dithiolane-3-pentanoate, the anion derived from lipoic acid.
Identifier: GO:0009107
Synonyms: lipoate anabolism; lipoate biosynthesis; lipoate formation; lipoate synthesis; lipoic acid anabolism; lipoic acid biosynthesis
Parent terms: is a fatty acid biosynthetic process; is a lipoate metabolic process; is a sulfur compound biosynthetic process
